Molephantinin
Homo sapiens, DSigDB

Evidence: PubChem bioassay activity

Targets (18):
- CFTR (CF transmembrane conductance regulator)
- NOD1 (nucleotide binding oligomerization domain containing 1)
- MITF (melanocyte inducing transcription factor): AC50_uM 6.407 uM; AC50_uM 7.072 uM
- SMAD3 (SMAD family member 3): Potency 7.0795 uM
- APOBEC3G (apolipoprotein B mRNA editing enzyme catalytic subunit 3G): Potency 15.7578 uM
- NFE2L2 (NFE2 like bZIP transcription factor 2): Potency 20.5962 uM
- HIF1A (hypoxia inducible factor 1 subunit alpha)
- PAX8 (paired box 8): AC50_uM 4.03 uM
- MDM2 (MDM2 proto-oncogene)
- MDM4 (MDM4 regulator of p53)
- HNF4A (hepatocyte nuclear factor 4 alpha)
- EPAS1 (endothelial PAS domain protein 1)
- ABHD5 (abhydrolase domain containing 5, lysophosphatidic acid acyltransferase)
- DRD3 (dopamine receptor D3)
- PLIN5 (perilipin 5)
- TDP1 (tyrosyl-DNA phosphodiesterase 1): Potency 1.4581 uM; Potency 2.0596 uM
- IL1B (interleukin 1 beta)
- ATXN2 (ataxin 2): Potency 10.0 uM
